Organism: Homo sapiens
Source: Human Phenotype Ontology gene annotations

Genes with this phenotype in their diseases (1):
- PLAA (phospholipase A2 activating protein): neurodevelopmental disorder with progressive microcephaly, spasticity, and brain anomalies (OMIM:617527, 3/3)

Phenotype: Wide cavum septum pellucidum
Width of the cavum septum pellucidum above the upper limit of normal, which is defined as a separation of greater than one cm of the leaves of the cavum septum pellucidum.
Identifier: HP:0034964
Parent terms: is a Abnormal septum pellucidum morphology
